Organism: Rattus norvegicus
Source: Gene Ontology annotations
Aspect: molecular function
Evidence codes: IEA electronic annotation; ISO sequence orthology; ISS sequence or structural similarity

Genes annotated directly (4):
- Cnot6 (CCR4-NOT transcription complex, subunit 6): enables, ISS; ISO
- Cnot7 (CCR4-NOT transcription complex, subunit 7): enables, ISO
- Exosc10 (exosome component 10): enables, IEA; ISO
- Zc3h12a (zinc finger CCCH type containing 12A): enables, ISS; IEA; ISO

Shown not to apply (9):
- Exosc5 (exosome component 5): enables, ISO
- Exosc1 (exosome component 1): enables, ISO
- Exosc7 (exosome component 7): enables, ISO
- Exosc2 (exosome component 2): enables, ISO
- Exosc9 (exosome component 9): enables, ISO
- Exosc4 (exosome component 4): enables, ISO
- Exosc8 (exosome component 8): enables, ISO
- Exosc6 (exosome component 6): enables, ISO
- Exosc3 (exosome component 3): enables, ISO

Further genes annotated to more specific terms (35):
Cnot1, Cnot2, Cnot6l, Cnot8, Cpsf3, Dcp2, Dis3, Dis3l, Dis3l2, Eri1, Eri2, Eri3, Exd2, Helz2, Isg20, Isg20l1, Isg20l2, Isg20l3, Myg1, Noct, Pan2, Pan3, Parn, Pde12, Pld3,
Pld4, Pnldc1, Pnpt1, Polrmt, Rexo2, Supv3l1, Toe1, Usb1, Xrn1, Xrn2

GO term: RNA exonuclease activity
Catalysis of the sequential cleavage of mononucleotides from a free 5' or 3' terminus of an RNA molecule.
Identifier: GO:0004532
Synonyms: exoribonuclease activity
Parent terms: is a exonuclease activity; is a RNA nuclease activity
Child terms with annotated genes: RNA exonuclease activity, producing 5'-phosphomonoesters (38)
